Kinase: EPHA2 (EPH receptor A2)
Species: Homo sapiens
Database: KEA3, STRING library
Content: functional partners from STRING

Associated proteins (1820):
UBE2U, GAS7, WNT2B, ENO2, LGALS3, ANKEF1, GOPC, EVL, GAS6, LSS, TRIM29, LAMA3, PDLIM7, MOSPD3, UBE2I, EIF4EBP1, FGF8, PTPRO, TRRAP, ARL16, HSP90B1, PDP1, GIT1, NCKAP1, AGO2,
LDLR, CTAG1A, PTPN11, ARL13B, PKM, RGS11, RND2, MAPK14, MTA2, CTAG1B, EPHA3, CERS1, SYDE1, RGS19, CBL, RAB4A, SHC1, KDM6B, MAPK12, CSNK1G2, MAGI3, CDK8, ANKLE1, PGF, TIAM1,
AXIN1, SH3BP4, CASP5, HSPBP1, ERBB2, RASL10A, RAB39B, HNRNPK, FYN, DUSP1, SRRM2, KIF3C, KLC1, VEGFB, PLXNB1, EGR1, CUL5, EP300, NRCAM, GDF5, GTPBP2, UBE2B, DUSP9, BIRC2, CASP9,
PDZD2, ALCAM, EPOR, MATN3, PKP3, PTPN9, LAMB1, STK38, MIP, SETBP1, PDZD7, PLG, PPM1D, PTPRD, COL12A1, PPP3CB, CCN1, RACK1, NLGN3, LRRC15, ITGAM, KLF5, PLAU, DIRAS1, DLG4,
TSSK2, NTN4, SART3, BIRC6, KANK4, PPP2R5B, UBE2Z, CDH6, CD109, SPRY2, ARL10, ZYX, IL6, EPHA5, TP53, CXCL10, RAD51D, NME8, CEACAM5, MSN, KLRK1, ATG12, DCBLD2, RHOQ, GFAP,
NOTCH1, KIFC3, PTEN, IDH1, PDGFRB, RAB7B, MYOF, DIAPH2, ARF6, ADCK1, PYCR1, TRAF7, ADAMTSL4, CD63, CCN2, MYL9, DHH, CACNB4, MPZL1, PDZRN4, RAD51B, SMAD6, FLII, ITGA5, ITSN1,
DLL1, CRLF1, IGF1, INSIG1, ANKRD53, RANBP3, RAB9A, PIK3R2, ZNF718, SEMA4D, NFIC, EYA4, NCS1, PTPRC, PAX6, ALB, NCAM1, PCSK9, IL13, UAP1, CDC34, ARL4A, RTL3, CTTN, FMNL1,
HP, ARL4C, FBLIM1, SEPTIN10, PRKAA2, JUP, EGFR, PTK2, HSP90AA1, PP2D1, LOX, IL16, PPP1CC, FHL2, LAMC1, RGCC, JUN, CD151, NR4A3, RSU1, CTDSP1, REM1, CSRP2, PTPA, DUSP7,
CTNNAL1, CDCP1, TAMALIN, FOXQ1, FOS, AFAP1L1, PTPRF, MAGEA3, GAK, DKK1, KIF7, SRF, FGF21, SOS2, ZNF618, PIGA, PGR, FKBP1A, ACTN2, MUC1, FN1, RTN4RL1, HOXB1, GDF2, VEGFA,
PAK5, GDF15, SLC11A1, BAZ2A, ITPKB, NCK2, ITGB3, ATP13A2, DYRK2, NHLRC3, FLT3, CXCL12, RAB13, RAP2A, RHBDL2, UBE2G1, ARL1, SAMD5, FGF17, YWHAG, NGFR, LRRN4, GCNT2, CHKA, FKBP11,
CNKSR2, LMTK3, SH3PXD2B, SORBS1, FAM174C, PLAT, RHEB, EFNB1, RASL12, KIF16B, GSK3A, MYD88, PKP2, RYK, TUBB6, E2F3, PLXNB2, MYSM1, FHDC1, IGHV3-43D, SMAD4, GRB14, HNF4A, XIAP, SPRED3,
CRYBB3, VPS41, EPB41L1, KIT, E2F1, MAP2K7, RAB5A, AFF4, ADRA2C, DBNL, ARHGAP29, MAPK3, MPP3, FKBP5, CASP8, SIX2, PAK4, TEAD1, GCNT4, SEMA4A, PDGFA, ZBTB17, ATP7A, SLIT2, FGF19,
EPHB4, RAB2B, MYO1B, CPSF7, PPM1A, RIT2, RALA, MGAT5, EPHA1, KRT19, PPP4C, TRIB2, CASK, ARL8B, PAX3, HELZ2, CD276, TUBA1C, STAT4, GABPB2, ITPKC, TSSK3, FIGN, BMP8B, TLR3,
PIK3CA, IGFBP2, SPRED2, GRAPL, TLR1, CPLANE2, FDXR, DELE1, DYNC1H1, CRYBB2, SEMA4G, ANKRD46, EMP1, ARHGEF26, PIM3, RGS20, AFP, FGF18, TROAP, PTK7, ACTN1, RGS5, EPS15L1, BMP8A, RGS7,
APOE, FZD7, ERBB4, RHOF, INSIG2, F11R, RERE, STXBP1, BECN1, GRIP1, DUSP5, PPEF2, ANGPT2, AFDN, DOK2, GPR39, ACP5, GPX8, TNC, BMP10, ANXA2, TEAD3, ABCD1, MAPK1, RGS18,
CD274, KRT7, PDZD4, EXOSC5, KRAS, AHNAK2, RIPK4, SMAD9, KLHL25, RAD21L1, FOXC1, ETNK1, BRD9, DIP2C, RGS2, SEMA5B, RHOG, VWF, RPA2, CD8A, CCL2, PTPRT, CD4, CSRP1, SOX11,
ITGA6, BGN, DCC, CAMK2B, NIBAN2, UNC5A, MAG, PTPRU, INPP5E, NF2, BAG3, RASSF1, RABL2A, IGDCC3, NOTCH2, CHL1, GRM1, DIRAS3, CALR, SDC1, GPC1, PPP2R5C, SEL1L, GRAP, RASL11B,
RAD51, NUCLEOLIN, FMN2, UBE2J1, DUSP18, DUSP12, RGS17, PROM1, TRIM23, MAPK11, DUSP26, NTF4, ADAM17, FGF7, CSNK1G1, SMAD3, AURKA, PCDH7, FGF1, RPL10L, PDP2, SRPX, UBE2O, TRIP10, NTN1,
RGS21, ZNF880, PIK3R3, VPS35, GRIN1, ARHGAP35, CD28, SHH, TFPI2, GDF3, KRT18, ITGAV, ROBO3, LEFTY2, ROBO2, ID1, UAP1L1, PRAME, UBE2L3, REC8, DCLK1, BDNF, DUSP14, TAF3, MMP15,
DDR2, RAF1, VIM, EIF5B, MYOD1, GEM, CCNA2, MAP2K2, PPP3CC, ANKS1B, SPTBN1, CD44, ABL1, ARF1, KLF4, YAP1, S100A16, RABL2B, DSC1, EPCAM, RORA, DUSP4, TNKS, PTPRZ1, WWC2,
FGF9, SOCS2, ZC3HAV1, SERPINH1, BIRC5, GFM1, PLA2G4A, LAMB3, ANK3, TSSK4, MCF2, RRAS2, RAD51C, INHBC, SGK1, TIAM2, PTPN20, PTPN18, PTPN7, PIDD1, GNG12, CDH1, DPY30, TRIB1, ATP13A4,
CSF1R, STK40, VPREB1, SEMA3E, DAAM2, CSNK2A3, ABI2, TP53I3, CXADR, RBM15B, FGFBP1, FRAT2, GATA4, CRYGB, TLR5, PTPRA, DOK5, EFNA4, FOXP3, RAB34, PDPN, FAM131C, CCNB1, HRAS, F3,
TRIB3, TNS2, BUB1B-PAK6, GPD1, CIMAP3, LAMP1, STAT2, ZEB2, PECAM1, LRRC17, ITGA2, CAVIN3, FOLR1, CTBP1, TIE1, FZD4, IGLL5, DOK3, TJP1, SEMA3B, ANKDD1B, MAS1, EIF4G2, FGR, RAD21,
LRRC4B, IL2, FLNA, DYRK1A, PBRM1, CDC42EP1, THBS1, KDELR2, RGS9, EZH2, INPP5D, TMEM222, CD9, CRYGA, WNT1, TNK1, BSG, GXYLT1, PDGFRA, CNKSR1, DERL1, SHROOM2, NCK1, TWIST1, RET,
DNAJC6, TRPM6, RAB42, IGHV3-11, TLR2, CD59, PTK2B, RGS13, AJUBA, MLF1, TNF, RTKN, PTPN3, GYS2, TNKS2, AP2M1, PPM1F, EFNA1, TARDBP, MAP2K6, RALGDS, EPO, CCND1, RNASEL, SEMA6A,
TIMP1, UBE2L6, PLCG2, PTS, RHOC, SRPK1, ARL17A, ZNF106, PPP1CA, ARL5B, INPP5K, ARL5C, NES, FAT4, RAB2A, FGFR1, PLCD3, ADRA1B, CRYBA4, SREBF1, SEMA4B, FKBP1C, DLG3, VASN, SH2D1A,
EPHA4, ITGB5, FLRT3, CHMP4A, MEF2D, CUL2, FOXM1, ROCK2, CSNK1G3, NFKB1, ARL14, CSNK2A1, DYRK3, TMEM114, BMP3, IKZF5, UBE4A, KIRREL1, RHOBTB3, EML4, USH1C, FTL, GLI3, MAF, TNS3,
FLNB, SEMA3C, RGS1, PTPRN, GRK2, SH3BP5L, CRKL, NRAS, IFNG, PTPN12, OCRL, H2AZ1, MET, FMN1, MYL11, ZNF622, MAP2K5, ARL5A, TPBG, KIF26A, FKBP2, TIMP3, RALB, PAK3, FGF13,
ATP1B3, SEMA4F, PDLIM5, DOK7, DOK1, CXCR4, USP32, DAAM1, LRIG3, KYNU, PTPRM, OSMR, TLR10, PARD3B, RELN, HOXA2, UNC13B, ATP2C1, RASL11A, PARD6G, OCLN, KPNA2, ANKRD44, SLC3A2, SERPINE1,
WWTR1, CDH17, SKP1, RND1, NHERF4, TANC1, PRKDC, PTPN1, AMH, PTPN22, SYNJ2, IGHV4-38-2, EFNB3, UBE2D2, MLANA, DAB2IP, DOK4, CLDN6, MYCN, CTDSPL, EXT1, TEAD4, PHLDA2, EEF2, RGS4,
KCNJ4, RHEBL1, ARHGEF16, CRYBA2, WNT4, RGS8, ARL6, VAPB, PPP1CB, MMP14, PPEF1, PDGFD, UBR5, IL4, ZFYVE1, PRDX3, SLC2A1, AFAP1, EPS15, SMAD2, FGFRL1, AKT1, IFNGR1, ZBTB14, NEDD9,
CLDN3, FOXJ2, CD81, PRUNE1, LYN, FGFR2, PI3, ATAD2B, ESR1, MEF2C, ROBO4, TAF7, PMEL, ERBIN, RPS6KA1, CLDN5, RINL, INS, MSTN, TNK2, TSKU, TEK, SCRIB, INHBB, NRP2,
FURIN, CSF1, MRAS, CD86, ERLEC1, PDLIM4, HSPB3, ARL8A, FCGR1BP, TRPM2, DOCK4, GCN1, RAP2B, KRT8, FKBP6, IER3, SHOC2, VCAM1, PFDN1, PLXNA3, NDC80, USP9X, CFL2, PDGFB, TAF7L,
ATF6B, MAGEA1, HSP90AB1, PASK, RAP2C, ACP1, TLR7, ASB7, TNFAIP1, DUSP10, ATG14, PAK2, CXCL8, LEFTY1, MIB2, FRMPD2, VAV3, PIM2, ICAM1, RAB11B, PTPN4, CYTIP, WAS, TACSTD2, IGF2BP2,
CD19, MAPK15, ALDH1A3, MAGED4, SPRY1, PKN3, SHANK1, RASD2, TMEM47, PKP4, PLCB4, IGF2, MAGED4B, ANKRD1, ARID2, CAMK2D, STAM, SIX4, PTPN14, CDK6, EPAS1, DSP, UNC5B, MST1R, ARID1A,
MCL1, ARFGAP1, STMN1, KDELR3, PTPRS, EYS, MCM7, FGF16, RELA, DIAPH1, TNFAIP3, SLC7A11, CRK, TERT, IGFBP3, SMARCE1, EIF4G3, FRMD6, GRB7, GDF1, IRS1, RAC2, HMMR, PPP2R5D, PLCB2,
PARD6A, VAV2, LRGUK, PTPN21, PTPRJ, PALM2AKAP2, SLIT3, EPHA10, PHB1, FKBP1B, CTNNA1, HTRA1, DUSP6, SERBP1, PATJ, SOS1, LDB2, PSEN1, UCKL1, UBE2D4, MMP2, EREG, ACTG1, GATA3, NHERF2,
LDB1, KALRN, KIF23, RHBDL3, FGF3, SPDEF, MED12, NOTCH3, EPHA8, DDX3X, INHBE, LAMC2, BFSP1, MAPK13, SRFBP1, GJA1, CSNK2A2, DUSP29, FKBP4, PIK3R1, CHI3L1, CARTPT, DAB2, FLRT1, CLSTN1,
PLXNA4, ROCK1, PARD6B, SLC2A14, VEGFC, STAT1, P3H2, FRAT1, SEMA3F, ANKRD60, RND3, COL5A1, PKP1, HACE1, INS-IGF2, SFN, CDH11, PITX3, APC, ANPEP, ARL11, AREG, FZD2, CANX, SLC11A2,
PLCZ1, PPIC, ADAM12, PPM1L, PLCH2, PPM1E, MPDZ, NIM1K, IGSF9B, ITGB4, RAP1A, ARL17B, FKBP3, ARNT, FCN2, SNAI2, MDM4, EPS8L2, PHLPP1, DCX, CA9, UACA, OMG, IVNS1ABP, PPP2R5E,
CRYBA1, DMC1, RGS10, ARL3, BIRC7, DROSHA, VASP, PKHD1L1, DCT, RABGEF1, GPR3, UBE2D3, MAGEA6, GDF10, ITSN2, ENPP3, MYOG, APP, DDR1, CDK17, EFNA3, RHOT1, UBTD1, MTOR, DNAJC27,
ARHGEF5, CHKB, STAT5A, FGF23, RASL10B, HBEGF, IL1RAPL1, INPP5J, DVL1, HSPB2, ACTN3, TRPM7, CDKN3, ELMO2, PICK1, DOCK3, HIC1, NTF3, RTN4R, MED12L, S100A3, PKLR, SAMSN1, CAP2, CIDEB,
EPHB3, SLC25A16, SHB, STAT3, PKMYT1, CRYGS, BMP7, TNFRSF9, GATA2, ILKAP, NPTN, RGS3, TNS1, FOSL1, FGFR4, EPHB6, S100A2, CRYBG2, STAT6, GNA13, LRP5, TMOD1, IGHV3-15, SEZ6L2, TNRC6C,
DIAPH3, AGRN, PLCB3, TBKBP1, CTNNB1, YME1L1, IL13RA2, PLXNC1, NKX2-1, CAV2, PPM1G, ILK, COL1A1, UBE2T, APOB, TGFB1I1, WNT5A, TPTE2, KIF4A, KDR, FGF10, MID1, ANXA1, FOXL1, RBM15,
HGS, ARHGEF15, FOXD1, PLAUR, LNX2, RAC1, TNFRSF12A, SPRY4, STEAP1B, E4F1, CCR1, CCND2, PARP12, SLC35B1, TBX1, PRX, ENAH, RHOBTB1, CHEK1, WFDC1, GAREM1, PAK1, RALGPS1, PTPN13, ME3,
UBE2C, FZD3, MMP9, IFI35, ANK2, RIT1, SLIT1, LAMB2, MYL2, PARD3, NRARP, CTTNBP2, SORBS3, NEO1, BMP5, MAPK6, GRB2, LRRTM1, MAP2K3, ARHGEF19, HMGA2, EGF, CNOT12, TLR9, SYNJ1,
SEMA6B, AP2A1, NANOG, LCK, ANKS1A, CSF2, SPRTN, VTN, PPP2CB, ANKS3, ABL2, ARL9, CDKN2A, YWHAE, UBE2E1, ARL15, SSH3, FMNL2, ZBTB4, STYX, ANKRD65, DCN, FKBP10, PRRT3, NGF,
ATN1, NRXN2, BLK, EFEMP1, GRIP2, CLIC4, NOTCH4, EPHB1, ITGA3, HGF, TGFB1, MMP10, KIDINS220, ANKS6, ALG11, RASGRF2, NTRK3, APOBR, DIP2B, RHOT2, EPHA7, UBE2W, EYA2, SEMA7A, ADAMTS15,
RAB7A, CDK1, IRS2, RRM2, FGF2, NR4A1, REM2, SEMA3A, CAMK2A, HIF1A, SREBF2, LRP1, CD33, SIX1, PFN2, RALGPS2, UBE2D1, TSSK6, CDKN2C, MYH9, ALDH18A1, YWHAZ, ANKAR, DIP2A, GRID2IP,
ARL4D, PLCL1, FKBP8, PERP, SEMA4C, CFL1, PLXNA1, POU5F1, EFNB2, SLF1, TMBIM1, KANK2, C8B, PTPN2, PDPK1, CLDN7, ARHGAP19, SART1, ASH1L, RAB11A, UBE2R2, RAPGEF1, SIX5, PLCB1, TDRD7,
UBE2E2, PLS3, PPTC7, RD3, DSTN, NRXN1, PIK3C2A, GJA8, LONRF2, TP53RK, FLT1, VAV1, ACTB, LIF, APIP, CDK12, GATA6, HUNK, CSPG4, FLT4, CDC20, MAP7D1, HUWE1, DYRK4, DIRAS2,
CDC42, SEMA5A, LATS2, SLC16A12, RPS27A, TRAF4, PTHLH, ACTN4, KIF1C, GPN2, CEP70, BRD7, UBE2A, DERL3, COL4A2, PLCH1, TES, MAP3K5, DSG3, FGF20, DSG1, LRRIQ1, TCF12, MSH2, STK11,
MICALL1, SKA3, IRS4, MTA1, MYO9A, FKBP9, TJP2, SYNJ2BP, TSSK1B, BMP6, LARS1, MGMT, SDK2, CAVIN1, VAPA, CCNG2, IKBKG, DSG2, PAX2, RASA1, BPTF, TFRC, TSC2, KRT80, NHERF1,
FOXE3, CAMK2G, LRRC8A, CASP3, GLI1, TPTE, CDH3, STEAP1, TSG101, GJA3, CIB1, HCK, ANK1, GLIS2, CLEC4M, CDK4, NR4A2, RHBDF1, GNAI3, ETS1, DOCK10, SHC2, FGFR3, ITGB1, SP6,
ALG1L1P, EYA1, YES1, LMNA, FSTL1, KITLG, NUMB, GRN, RAC3, ATF3, TRPM1, NLGN4X, SUCLG2, SNX7, SHROOM3, EGFLAM, IGFBP4, EPHB2, CDH2, CDKN1B, AXIN2, COL13A1, PPP6C, RERGL, FOXC2,
DICER1, MYF6, RIN1, BMP15, MTA3, UBE2E3, ADAM10, MMP1, SLA, XRCC3, PLXNA2, RHOU, GPR6, DLG5, NRG1, MDM2, TRIO, ABCB5, REL, LEF1, PPP5D1P, RHOB, FGF6, FKBP14, KIF11,
PXDN, CREB1, PLCD4, SH2D1B, GIGYF2, DOK6, MRPL16, NCKAP1L, KLK3, YWHAQ, ALG1L2, PCDH11X, MON2, DUSP19, H2AZ2, PDGFC, AR, COPB1, MELK, GPRC5A, CD36, FCN1, NLGN2, FGF5, SOX2,
SGTB, CTNND1, IL10, STAT5B, TOX4, FOXA2, RAB12, PIK3CG, FRS3, SCARB1, NODAL, ERBB3, ATP13A5, FOXO1, CBLB, CDK19, GALT, LOXL2, DNMBP, UBE2S, ELF3, AP2S1, MAB21L1, FRS2, GLI2,
LRP8, STAU1, E2F2, WNT11, RAB25, RAB14, NR2F2, ANKDD1A, FOLH1, WFS1, WNT7A, KIAA1614, MAP2K1, CRYGC, GYS1, RHOA, EPHA6, CDR2, BMP4, ARAP3, RAI14, DVL2, RGS16, PTMS, TRIP6,
PTPRR, FKBP15, FLT3LG, CLIP4, YWHAB, KIAA1217, KIFC1, CTNND2, PROX1, RNF43, ESS2, ARF5, PHLPP2, PLCG1, OGT, RPS6KB1, PKNOX1, PTGS2, PDZD11, RESP18, GIGYF1, EZR, LOXL1, ARF4, FOXA1,
NRP1, RBM25, GRAP2, WNT2, ARID1B, CYP2S1, GDF11, DDX53, ABI3, TRIP13, TLR6, EGR2, FBLN1, GDF9, TGFA, PAG1, CARD10, ANGPT1, SCARB2, ELMOD2, CAV1, LNX1, DVL3, SASH1, PTPRH,
RERG, E2F7, ARPC1A, CLSTN2, NLGN1, PTPN23, SNAI1, HSPB1, RPL10, ADRB2, EIF4G1, UBE2K, AXL, SH3D19, INHBA, PPL, SMARCAD1, COL18A1, TFPI, PES1, WT1, VPS4B, CENPA, H3-7, GDNF,
ANKRD61, TEAD2, ADRB1, TNS4, ATXN2, OPCML, CRYAA, EFNA5, PACSIN3, CREBBP, FZD8, XPO5, CLK2, FZD1, PPP3CA, JAM3, CSNK2B, CLDN2, PLXNB3, COL4A1, TM4SF1, MAPK7, PTPN5, GAPDH, BMP2,
NFYB, TRPM3, CD40, SIL1, ARHGAP39, DDX6, CDKN2B, MSLN, LRRC59, RHOH, CTPS1, INHA, ALX3, CLDN9, CLIC1, SGK3, COL6A1, ATP13A3, PTP4A1, IGF1R, ERRFI1, LGR4, RGS14, KIF20A, VCL,
GDF6, FLNC, EFNA2, AZI2, SASH3, CDK13, PPM1K, PTPN6, AMOTL2, RAB39A, INPPL1, ERAS, KDM6A, RHOJ, TLR8, CLIC3, ABI1, CRYGD, RAP1B, DAB1, GDF7, MAP3K15, SEMA6D, CYTL1, DOCK1,
PPM1N, LMTK2, CUL3, CYFIP1, CASP4, MYC, FGF4, ETV4, UNC5C, LRRTM2, RHOBTB2, DPYD, CD34, LY6G6D, ZFYVE19, RGS6, ETNK2, MAPK4, P4HB, NT5E, ALG2, PLCE1, BFSP2, BRCA1, WDR64,
CDKN1A, BCAN, WNT5B, LRIT1, SLC10A1, CIRSR, ATR, PPP5C, EXT2, RGS12, PTPRG, CLDN4, DLL4, HSF4, CLDN1, TLR4, FZD6, PDLIM1, VEGFD, SPEN, OS9, CITED2, ARHGEF28, AP2B1, KIF2C,
SEMA6C, BIRC3, CASKIN1, TAFA2, CASKIN2, TAS2R7, ARAF, RAB4B, JAG1, APC2, HYAL2, SLC2A3, PDZRN3, CENPF, GRB10, LIM2, RHOV, TCF7L2, CTLA4, WASL, CNTRL, PARVG, PRRX1, RRAD, MAP3K6,
RASD1, A1BG-AS1, GLT6D1, MOSPD1, CD80, ANGPT4, CLTC, TYR, GALK1, FZR1, TGFB3, ARF3, PLEC, YWHAH, CBLC, DERL2, INPP5B, PPP2CA, ATRX, CDK2, PAIP1, MUSK, SOCS3, NGEF, CRYBB1,
FTO, CPD, PTPRQ, ROBO1, ENG, PPM1B, PTPRE, PLCD1, TRAP1, MYF5, PVR, AMIGO2, ME1, HSPA4, CD209, SOX9, NTRK1, SEMA3D, PLXND1, PDZK1, STAM2, MYO1C, SESN2, ICAM3, NUMBL,
NPC1L1, IL6ST, LGR5, MXRA5, KPNA3, UBE2N, NRXN3, MTPN, PTPRN2, BACE1, PPP2R5A, SHC3, SFRP1, EVA1A, PARP3, CACNA1A, SPRED1, CLSTN3, SRC, UGP2, IGFBP1, EDNRA, SHANK2, HSPG2, PLCL2,
BCAR1, BIK, ANXA5, TAB3, TGFB2, CXCR3, LRIT3, FKBP7, FGF22, FYCO1, ANKRD17, TTC13, CRABP1, FAT1, RRAS, PRKAB1, SHC4, AGK, APOA1, PXN, PTPRB, PRKAA1, SDC4, LUM, NF1,
CDH5, ATF6, SEMA3G, TAB1, INF2, ENO1, ACTL6A, CYFIP2, ALG1, PTPRK, ZEB1, RHOD, CHMP4B, MIB1, ANKHD1, WEE1, CRYAB, WHRN, PIM1, ATXN2L
